Organism: Schizosaccharomyces pombe
Source: PomBase single-locus phenotype annotations

Genes whose perturbation gives this phenotype (1):
- dis2 (type 1 serine/threonine-protein phosphatase catalytic subunit Dis2): dis2-11 (amino_acid_mutation, Not assayed or wild type, Plasmid maintenance assay) PMID:2544298

Phenotype: increased minichromosome loss upon segregation during meiotic cell cycle
A cell phenotype in which minichromosomes are lost due to abnormal meiotic chromosome segregation at a higher frequency than normal.
Identifier: FYPO:0001862
Parent terms: is a increased minichromosome loss during meiotic cell cycle
